Gene set: snai2
Organism: Homo sapiens
Source: Harmonizome dataset GeneRIF Biological Term Annotations
Set type: biological term
Association: gene-biological term associations from literature-supported statements describing functions of genes
Measurement: association by literature curation
snail family zinc finger 2. This gene encodes a member of the Snail family of C2H2-type zinc finger transcription factors. The encoded protein acts as a transcriptional repressor that binds to E-box motifs and is also likely to repress E-cadherin transcription in breast carcinoma. This protein is involved in epithelial-mesenchymal transitions and has antiapoptotic activity. Mutations in this gene may be associated with sporatic cases of neural tube defects. [provided by RefSeq, Jul 2008] (NCBI Entrez Gene Database, 6591)

Genes (13):
- KIT (KIT proto-oncogene, receptor tyrosine kinase)
- MITF (melanocyte inducing transcription factor)
- HPGD (15-hydroxyprostaglandin dehydrogenase)
- SOX10 (SRY-box transcription factor 10)
- SNAI3 (snail family transcriptional repressor 3)
- SNAI2 (snail family transcriptional repressor 2)
- MIR203A (microRNA 203a)
- SNAI1 (snail family transcriptional repressor 1)
- CD44 (CD44 molecule (IN blood group))
- RUNX2 (RUNX family transcription factor 2)
- AR (androgen receptor)
- MIR182 (microRNA 182)
- TWIST1 (twist family bHLH transcription factor 1)
